microRNA set: Fopnl
Species: Mus musculus
Database: miEAA, NPInter precursor

microRNAs (2):
- mmu-mir-302a
- mmu-mir-421
